Organism: Homo sapiens
Source: miEAA, miRPathDB GO Cellular component mature

microRNAs (1):
hsa-miR-652-3p

microRNA set: cytoplasmic side of rough endoplasmic reticulum membrane
